# muscle cell apoptotic process

Organism: Bos taurus
Source: Gene Ontology annotations
Aspect: biological process
Evidence codes: IEA electronic annotation

A form of programmed cell death induced by external or internal signals that trigger the activity of proteolytic caspases, whose actions dismantle a muscle cell and result in its death. A muscle cell is a mature contractile cell, commonly known as a myocyte, that forms one of three kinds of muscle.

Genes annotated directly (1):
- DMPK (DM1 protein kinase): involved in, IEA

Further genes annotated to more specific terms (2):
NOL3, CTF1

Identifier: GO:0010657
Parent terms: is a apoptotic process
Child terms with annotated genes: striated muscle cell apoptotic process (2)
